Organism: Homo sapiens
Source: Human Phenotype Ontology gene annotations

Genes with this phenotype in their diseases (3):
- ABCC6 (ATP binding cassette subfamily C member 6): Generalized arterial calcification of infancy (ORPHA:51608, occasional)
- DDR2 (discoidin domain receptor tyrosine kinase 2): spondyloepimetaphyseal dysplasia-short limb-abnormal calcification syndrome (OMIM:271665)
- ENPP1 (ectonucleotide pyrophosphatase/phosphodiesterase 1): Generalized arterial calcification of infancy (ORPHA:51608, occasional)

Further genes annotated to more specific terms (3):
LEMD3, EBP, SLC34A2

Phenotype: Abnormal calcification of the carpal bones
Identifier: HP:0009164
Synonyms: Abnormal calcification of the wrist bones; Carpal calcifications
Parent terms: is a Abnormality of carpal bone ossification; is a Ectopic calcification
Child terms with annotated genes: Sclerotic foci within carpal bones (1); Stippled calcification in carpal bones (2)
